# growth in exponential phase: increased rate (vanillin)

Organism: Saccharomyces cerevisiae S288C
Source: Saccharomyces Genome Database phenotype annotations

Genes whose perturbation gives this phenotype (11):
- DBP2 (DEAD-box ATP-dependent RNA helicase DBP2): overexpression, classical genetics, maximum specific growth rate increased by 7% and time to reach OD 1.0 and 2.0 decreased relative to  PMID:28360888
- GCY1 (glycerol 2-dehydrogenase (NADP(+)) GCY1): overexpression, classical genetics, specific growth rate increased by 49% relative to wt in vanillin-treated cells; vanillin reduction r PMID:32729986; overexpression, classical genetics, specific growth rate increased by 54% relative to wt in vanillin-treated cells; vanillin reduction r PMID:32729986; overexpression, classical genetics, specific growth rate increased by 26% relative to wt but decreased relative to overexpression of the PMID:32729986
- IPK1 (inositol pentakisphosphate 2-kinase): null, classical genetics, shorter lag phase and better growth on vanillin-containing media with a fermentable carbon source re PMID:36528179
- MBF1 (multiprotein-bridging factor 1): overexpression, classical genetics, specific growth rate increased by 48% relative to wt in vanillin-treated cells; identified as a non- PMID:32729986; overexpression, classical genetics, specific growth rate increased by 51% relative to wt in vanillin-treated cells; identified as a non- PMID:32729986; overexpression, classical genetics, specific growth rate increased by 44% relative to wt in vanillin-treated cells; identified as a non- PMID:32729986
- PDR5 (ATP-binding cassette multidrug transporter PDR5): overexpression, classical genetics, increased growth rate and shorter lag phase relative to wt in the presence of vanillin PMID:28360888
- PEX5 (Pex5p): overexpression, classical genetics, specific growth rate increased by 44% relative to wt in vanillin-treated cells PMID:32729986
- PHO84 (phosphate transporter PHO84): null, classical genetics, shorter lag phase and better growth on vanillin-containing media with a fermentable carbon source re PMID:36528179
- SIP3 (Sip3p): null, classical genetics, shorter lag phase and better growth on vanillin-containing media with a fermentable carbon source re PMID:36528179
- SNQ2 (ATP-binding cassette transporter SNQ2): overexpression, classical genetics, increased growth rate and shorter lag phase relative to wt in the presence of vanillin PMID:28360888
- YOR1 (ATP-binding cassette transporter YOR1): overexpression, classical genetics, increased growth rate and shorter lag phase relative to wt in the presence of vanillin PMID:28360888
- YPR1 (trifunctional aldehyde reductase/carbonyl reductase (NADPH)/glucose 1-dehydrogenase (NADP(+)) YPR1): overexpression, classical genetics, specific growth rate increased by 41% relative to wt; increased vanillin reduction rate PMID:32729986

Parent terms: is a growth in exponential phase: increased rate
